# PE(22:5(4Z,7Z,10Z,13Z,16Z)/22:4(7Z,10Z,13Z,16Z))

Organism: Homo sapiens
Source: Harmonizome dataset HMDB Metabolites of Enzymes
Set type: metabolite
Association: protein-metabolite associations by manual literature curation
Measurement: association by literature curation

Genes (42):
ABHD4, ATP10A, ATP10B, ATP10D, ATP11A, ATP11B, ATP11C, ATP8A1, ATP8A2, ATP8B1, ATP8B2, ATP8B3, ATP8B4, ATP9A, CEPT1, NAPEPLD, PEBP1, PEBP4, PEMT, PISD, PLA2G10, PLA2G12B, PLA2G1B, PLA2G2D, PLA2G2E,
PLA2G2F, PLA2G3, PLA2G4A, PLA2G4B, PLA2G5, PLA2G6, PLD1, PLD2, PLD3, PLD4, PLSCR1, PLSCR2, PLSCR3, PLSCR4, PLSCR5, PLTP, SELENOI

Link: http://www.hmdb.ca/metabolites/HMDB09636
